response to oxygen radical
Mus musculus, Gene Ontology annotations

Any process that results in a change in state or activity of a cell or an organism (in terms of movement, secretion, enzyme production, gene expression, etc.) as a result of an oxygen radical stimulus. An oxygen radical is any oxygen species that carries a free electron; examples include hydroxyl radicals and the superoxide anion.

Identifier: GO:0000305
Parent terms: is a response to reactive oxygen species
Child terms with annotated genes: response to superoxide (22); cellular response to oxygen radical (19)
Aspect: biological process
Evidence codes: IEA electronic annotation; TAS traceable author statement

Genes annotated directly (1):
- Txnrd2 (thioredoxin reductase 2): involved in, TAS PMID:10455115; IEA

Further genes annotated to more specific terms (22):
Ercc6, Ucp2, Glrx2, Prdx2, Fancc, Sod1, Sod3, Mb, Sod2, Nos3, Ccs, Ucp3, Parp1, Park7, Mt3, Prdx1, Atp7a, Cygb, Nqo1, Apoa4, Mpo, Adprs
